GO term: medium-chain fatty-acyl-CoA metabolic process
Species: Sus scrofa
Database: Gene Ontology annotations
Description: The chemical reactions and pathways involving medium-chain fatty-acyl-CoAs, any derivative of coenzyme A in which the sulfhydryl group is in a thioester linkage with a long-chain fatty-acyl group. A medium-chain fatty acid has an aliphatic tail containing 6 to 12 carbons.
Identifier: GO:0036112
Synonyms: medium-chain fatty acyl CoA metabolic process; medium-chain fatty acyl-CoA metabolism
Parent terms: is a fatty-acyl-CoA metabolic process
Child terms with annotated genes: medium-chain fatty-acyl-CoA catabolic process (3)
Aspect: biological process
Evidence codes: IEA electronic annotation

Genes annotated directly (1):
- HSD17B4 (hydroxysteroid 17-beta dehydrogenase 4): involved in, IEA

Further genes annotated to more specific terms (3):
- NUDT19 (nudix hydrolase 19)
- NUDT7 (nudix hydrolase 7)
- NUDT8 (nudix hydrolase 8)
